Gene list: ficolin-1-rich granule membrane
Species: Homo sapiens
Database: Harmonizome dataset GO Cellular Component Annotations 2023
Link: http://amigo.geneontology.org/amigo/term/GO:0101003
Set type: cellular component
Association: gene-cellular component associations from curated gene annotations
Measurement: association by literature curation

Genes (61):
ADAM8, ADGRE3, AP2A2, ARL8A, ATAD3B, ATP6AP2, ATP6V0A1, ATP6V0C, CD300A, CD55, CD58, CD93, CLEC4C, CLEC4D, CLU, COPB1, CR1, DIAPH1, DOK3, DSC1, DSG1, DSP, DYNC1LI1, DYNLL1, ENPP4,
FCAR, FCER1G, FPR1, FPR2, GAA, ITGAX, ITGB2, LAMP1, LAMP2, LAMTOR1, LGALS3, LILRA3, LILRB2, MGAM, NBEAL2, NCKAP1L, NFASC, PKP1, PRCP, PTPRN2, RAC1, RHOA, SERPINB10, SERPINB12, SERPINB6,
SIGLEC14, SIGLEC5, SIRPA, SLC11A1, SLC2A3, STBD1, TBC1D10C, TCIRG1, TMEM179B, UBR4, VPS35L
